Disease: transcobalamin II deficiency
Species: Homo sapiens
Database: Rat Genome Database disease ontology annotations
Description: A vitamin B12 deficiency that is characterized by a lack of vitamin B12 intestinal absorption resulting from a deficiency in the B12 transport protein TCII.
Identifier: DOID:0050818
Synonyms: TC II deficiency; TCN2 deficiency
Parent terms: is a vitamin B12 deficiency
Evidence codes: IAGP association of genotype and phenotype

Genes annotated directly (1):
- TCN2 (transcobalamin 2): IAGP from ClinVar; IAGP from OMIM; IAGP from ClinVar PMID:12194912; 10 more
